# MP_DECREASED_INTERLEUKIN_18_SECRETION

Organism: Mus musculus
Source: MSigDB 2026.2.Mm, Mammalian Phenotype Ontology

reduction in the production or release of a cytokine which enhances the cytotoxic activity of NK cells and cytotoxic T-cells and appears to play a role both as neuroimmunomodulator and in the induction of mucosal immunity

Members (10):
Gbp5, Pycard, Cd209b, Nlrp6, Slc15a4, Abraxas2, Casp4, Nek7, Peli2, Aim2

Exact source: MP:0008685
